# gga-miR-6561-3p

Organism: Gallus gallus
Source: miRDB v6.0
Method: targets predicted by MirTarget, scored from 50 to 100; a score above 80 is most likely real

Predicted targets, score 80 to 90 (18):
ALKBH5, ARL16, DCAF13, ELF3, EPHB2, FBLN1, GET4, KDM4A, KHDC4, KPNA6, LOXL2, OTOL1, PFKP, PLXNA1, PPM1B, PUS1, UEVLD, USP35

Predicted targets, score 90 to 100 (6):
CASP6, KCTD2, AGMO, SEC14L5, GPATCH8, EPGN

Transcript models since retired from RefSeq, score 80 or more (3):
XM_015291763, XM_015293581, XM_015297572
